# Duplication Of Thumb Phalanx

Organism: Homo sapiens
Source: Harmonizome dataset DisGeNET Gene-Disease Associations
Set type: disease
Association: gene-disease associations curated from genetic association studies
Measurement: genetic association by data aggregation from genome-wide association and other genetic association studies

Complete or partial duplication of the phalanges of the thumb. Depending on the severity, the appearance on x-ray can vary from a notched phalanx (the duplicated bone is almost completely fused with the phalanx), a partially fused appearance of the two bones (bifid), two separate bones appearing side to side, or completely duplicated phalanges (proximal and distal phalanx of the thumb and/or 1st metacarpal). In contrast to the phalanges of the digits 2-5 (proximal, middle and distal), the proximal phalanx of the thumb is embryologically equivalent to the middle phalanges of the other digits, whereas the first metacarpal is embryologically of phalangeal origin and as such equivalent to the proximal phalanges of the other digits. (Human Phenotype Ontology, HP_0009942)

Genes (5):
GLI3, ACTB, KIF7, ACTG1, UBE2T

Link: https://www.disgenet.org/browser/0/1/0/C4021370
